# chr26 2279191 2287460

Organism: Gallus gallus
Source: miEAA, miRBase Cluster precursor

microRNAs (2):
gga-mir-6602 gga-mir-1797
